Gene list: IMMUNE SYSTEM DISEASE
Species: Homo sapiens
Database: Enrichr library Jensen DISEASES Curated 2025
Set type: genes associated with a disease
Resource: http://diseases.jensenlab.org/

Genes (243):
ABCB1, ACTB, ACTG1, ADA, AFF3, AIRE, AK2, ANKRD55, APCS, APOE, ARID5B, ATP2C1, BANK1, BCL11B, BLK, BRAF, BTK, BTNL2, C2, C3, C4A, C4B, C5, CARD11, CARD14,
CARD9, CASP10, CCBE1, CCL2, CCL21, CCN6, CCR5, CCR6, CD19, CD2, CD247, CD28, CD3D, CD40, CD40LG, CD46, CD5, CD58, CD81, CFB, CFH, CFHR5, CFI, CIITA, CLEC16A,
CR2, CRP, CTLA4, CXCR4, CYBA, CYBB, CYBC1, CYP27B1, DCLRE1C, DNASE1, DNASE1L3, ERAP1, ERAP2, ERBB3, FAS, FASLG, FAT4, FCGR2A, FCGR2B, FLG, FLT4, FN1, FOXN1, FOXP3, GATA3,
HLA-A, HLA-B, HLA-C, HLA-DMB, HLA-DPB1, HLA-DQA1, HLA-DQA2, HLA-DQB1, HLA-DQB2, HLA-DRA, HLA-DRB1, HLA-DRB5, HLA-G, HNF1A, HSPA1B, HSPG2, ICOS, IFNG, IKBKB, IKBKG, IKZF1, IKZF3, IKZF4, IL10RA, IL10RB,
IL12B, IL13, IL16, IL17A, IL1A, IL1B, IL1R1, IL1R2, IL1RN, IL2, IL21, IL23R, IL27, IL2RA, IL2RB, IL2RG, IL4, IL6, IL6R, IL6ST, IL7R, INS, IRAK1, IRF5, IRF8,
ITGAM, ITPKC, ITPR3, JAK3, KIF5A, KLRK1, KRAS, KRT1, KRT14, KRT5, LACC1, LAMA1, LIG4, LRBA, LTA, LTK, MAGT1, MAP2K1, MAP3K1, MBP, MEFV, MICA, MIF, MS4A1, MTHFR,
MYD88, NCF1, NCF2, NCF4, NFKB1, NFKB2, NFKBIA, NFKBIL1, NLRP1, NLRP3, NOS3, NOTCH4, NRAS, OAS1, OTULIN, PADI4, PDCD1, PGM3, PIK3CD, PIK3R1, PIP4K2C, PLCG2, PMS2, PNP, POU3F1,
PRDM1, PRDX5, PRF1, PRKCD, PRKCQ, PRKDC, PTGER4, PTPN2, PTPN22, PTPRC, PXK, RAET1L, RAG1, RAG2, RASGRP1, RBPJ, RCAN1, REL, RFX5, RFXANK, RFXAP, RIPK1, RUNX1, SAA1, SAA2,
SCGB3A2, SLC11A1, SLC26A4, SPRED2, STAT3, STAT4, STING1, STX11, STX17, SUMO4, TAGAP, TAP1, TAP2, TAPBP, TG, THBD, TLE3, TLR1, TLR5, TLR7, TNF, TNFAIP3, TNFRSF13B, TNFRSF13C, TNFRSF14,
TNFRSF1A, TNFSF4, TRAF1, TRAF3IP2, TRAF6, TREX1, TSBP1, TSHR, TTR, TYK2, UBE2L3, ULBP3, UNC13D, XRCC5, XRCC6, ZAP70, ZFP36L1, ZNF341
